GO term: negative regulation of arginine catabolic process
Species: Macaca mulatta
Database: Gene Ontology annotations
Description: Any process that stops, prevents or reduces the frequency, rate or extent of arginine catabolic process.
Identifier: GO:1900082
Synonyms: down regulation of arginine breakdown; down regulation of arginine catabolic process; down regulation of arginine catabolism; down regulation of arginine degradation; down-regulation of arginine breakdown; down-regulation of arginine catabolic process
Parent terms: is a negative regulation of amine catabolic process; is a negative regulation of amino acid metabolic process; is a negative regulation of small molecule metabolic process; is a regulation of arginine catabolic process
Regulates: negatively regulates L-arginine catabolic process
Aspect: biological process
Evidence codes: IEA electronic annotation

Genes annotated directly (1):
- ATP2B4 (ATPase plasma membrane Ca2+ transporting 4): involved in, IEA
